# WASF3

Organism: Homo sapiens
Source: miEAA, NPInter mature

microRNAs (3):
hsa-miR-3166, hsa-miR-3127-5p, hsa-miR-3188
